liver glycogen storage disease
Mus musculus, Alliance of Genome Resources disease annotations

A glycogen storage disease that has material basis in homozygous or compound heterozygous mutation in the GYS2 gene which encodes glycogen synthase-2, on chromosome 12p12.

Identifier: DOID:0061271
Synonyms: glycogen storage disease 0, liver; GLYCOGEN STORAGE DISORDER DUE TO HEPATIC GLYCOGEN SYNTHASE DEFICIENCY; GSD 0a; GSD0A; GYS2-RELATED CONDITION; hypoglycemia with deficiency of glycogen synthetase in the liver
Parent terms: is a autosomal recessive disease; is a glycogen storage disease; is a liver disease
Evidence codes: IEA electronic annotation

Associated genes (1):
- Gys2 (glycogen synthase 2): implicated via orthology, IEA based on GYS2 (Hsa)
